trans-synaptic protein complex
Mus musculus, Gene Ontology annotations

A protein complex that spans the synaptic cleft and has parts in both the pre- and post-synaptic membranes.

Identifier: GO:0098820
Parent terms: is a protein-containing complex
Aspect: cellular component
Evidence codes: IBA biological aspect of ancestor; IDA direct assay; IEA electronic annotation; IMP mutant phenotype; ISO sequence orthology

Genes annotated directly (11):
- Adam22 (a disintegrin and metallopeptidase domain 22): part of, ISO
- Adam23 (a disintegrin and metallopeptidase domain 23): part of, IEA; ISO
- Cbln1 (cerebellin 1 precursor protein): part of, IEA; ISO
- Cbln2 (cerebellin 2 precursor protein): part of, IDA PMID:34135511
- Egflam (EGF-like, fibronectin type III and laminin G domains): part of, IMP PMID:30282023
- Grid1 (glutamate receptor, ionotropic, delta 1): part of, IDA PMID:34135511
- Grid2 (glutamate receptor, ionotropic, delta 2): part of, ISO
- Lgi1 (leucine-rich repeat LGI family, member 1): part of, IEA; ISO
- Nrxn1 (neurexin I): part of, IDA PMID:34135511; IBA; ISO
- Nrxn2 (neurexin II): part of, IBA
- Nrxn3 (neurexin III): part of, IDA PMID:34135511; IBA
